negative regulation of germinal center formation (GO:0002635)
Mus musculus, miEAA, GO Annotations indirect mature

microRNAs (8):
- mmu-miR-146a-5p
- mmu-miR-21a-5p
- mmu-miR-297a-5p
- mmu-miR-3108-5p
- mmu-miR-471-3p
- mmu-miR-488-3p
- mmu-miR-743a-3p
- mmu-miR-743b-3p
